aminopeptidase activity
Homo sapiens, Harmonizome dataset GO Molecular Function Annotations 2015

Catalysis of the hydrolysis of N-terminal amino acid residues from in a polypeptide chain. (Gene Ontology, GO_0004177)

Link: http://amigo.geneontology.org/amigo/term/GO:0004177
Set type: molecular function

Genes (40):
- AOPEP (aminopeptidase O (putative))
- DPP4 (dipeptidyl peptidase 4)
- BLMH (bleomycin hydrolase)
- DPP8 (dipeptidyl peptidase 8)
- XPNPEP1 (X-prolyl aminopeptidase 1)
- NPEPPS (aminopeptidase puromycin sensitive)
- DPP7 (dipeptidyl peptidase 7)
- F11 (coagulation factor XI)
- DNPEP (aspartyl aminopeptidase)
- CTSH (cathepsin H)
- ENPEP (glutamyl aminopeptidase)
- DPP9 (dipeptidyl peptidase 9)
- RNPEP (arginyl aminopeptidase)
- TPP2 (tripeptidyl peptidase 2)
- METAP2 (methionyl aminopeptidase 2)
- PHEX (phosphate regulating endopeptidase X-linked)
- METAP1 (methionyl aminopeptidase 1)
- DPEP3 (dipeptidase 3)
- NAALAD2 (N-acetylated alpha-linked acidic dipeptidase 2)
- PEPD (peptidase D)
- F12 (coagulation factor XII)
- METAP1D (methionyl aminopeptidase type 1D, mitochondrial)
- TRHDE (thyrotropin releasing hormone degrading enzyme)
- FAP (fibroblast activation protein alpha)
- ERAP2 (endoplasmic reticulum aminopeptidase 2)
- ERAP1 (endoplasmic reticulum aminopeptidase 1)
- DPEP2 (dipeptidase 2)
- CTSV (cathepsin V)
- XPNPEP3 (X-prolyl aminopeptidase 3)
- LTA4H (leukotriene A4 hydrolase)
- NPEPL1 (aminopeptidase like 1)
- RNPEPL1 (arginyl aminopeptidase like 1)
- ANPEP (alanyl aminopeptidase, membrane)
- DPP3 (dipeptidyl peptidase 3)
- DPP6 (dipeptidyl peptidase like 6)
- LAP3 (leucine aminopeptidase 3)
- XPNPEP2 (X-prolyl aminopeptidase 2)
- DPEP1 (dipeptidase 1)
- LNPEP (leucyl and cystinyl aminopeptidase)
- DPP10 (dipeptidyl peptidase like 10)
